Set: Sulfatase
Species: Homo sapiens
Database: Enrichr library Pfam InterPro Domains
Set type: genes whose proteins contain a domain or belong to a family
Resource: ftp://ftp.ebi.ac.uk/pub/databases/interpro/

Genes (19):
- ARSA (arylsulfatase A)
- ARSB (arylsulfatase B)
- ARSD (arylsulfatase D)
- ARSF (arylsulfatase F)
- ARSG (arylsulfatase G)
- ARSH (arylsulfatase family member H)
- ARSI (arylsulfatase family member I)
- ARSJ (arylsulfatase family member J)
- ARSK (arylsulfatase family member K)
- ARSL (arylsulfatase L)
- GALNS (galactosamine (N-acetyl)-6-sulfatase)
- GNS (glucosamine (N-acetyl)-6-sulfatase)
- IDS (iduronate 2-sulfatase)
- IPR000917
- PIGG (phosphatidylinositol glycan anchor biosynthesis class G (EMM blood group))
- SGSH (N-sulfoglucosamine sulfohydrolase)
- STS (steroid sulfatase)
- SULF1 (sulfatase 1)
- SULF2 (sulfatase 2)
